PMC4640865-pone.0142693.s005.docx-0-LYN LYN
Homo sapiens, Enrichr library Rummagene kinases

Study: PMC4640865
Set type: gene sets mined from supplementary tables of open-access papers
Resource: https://rummagene.com/

Genes (55):
ACSL1 ANKS1B ASB8 ASPM C1RL CA3 CAMK1D CAMK2N2 CCDC150 CHD3 CKS1B CLTB CMTM3 CNTN1 CREB3L2 CSNK1E DLL3 DNAAF9 F2RL2 FAM13C FANCD2 FBXO11 FEZ1 FSD1L GPM6A
HAT1 HDGF KCNQ2 KIAA0930 LPP MGME1 NACAD NMNAT2 NRG3 NSMCE4A PIP5K1B PLIN2 PPP1R21 PXDN RAB6A RAB6C RAB6D RANGRF RBMS1 RPAP3 SHPK SLC25A37 SRGAP3 ST18 STIL
TBC1D1 THSD7A TPTEP2-CSNK1E TRAK2 YES1
